Organism: Homo sapiens
Source: Harmonizome dataset HMDB Metabolites of Enzymes
Set type: metabolite
Association: protein-metabolite associations by manual literature curation
Measurement: association by literature curation

Genes (108):
KSR2, PRKCI, DGKQ, LIPF, UNC13C, PRKD3, STAC3, PGS1, DGKI, DAGLB, CIT, GAL3ST1, RAPGEF2, PLCG2, VAV3, PRKD1, DAGLA, ROCK2, PNPLA4, SGMS1, PRKCD, RASGRP1, PLCE1, PRKCB, UNC13A,
PLPP2, ARHGEF2, PRKCE, DGKH, ARAF, PLCD4, LIPE, PLCZ1, AWAT2, CDC42BPA, AWAT1, MOGAT2, UNC13B, CDS1, PLCB2, ARHGEF28, AKAP13, PNLIP, PCYT1A, MYO9B, VAV2, PRKD2, PNPLA3, KSR1, PNPLA2,
PLCB1, PLEKHM3, PRKCA, CDC42BPG, PLCH1, PITPNM1, PLCD1, RAF1, PNLIPRP1, AGK, TRPC3, DGKB, SLC27A1, MOGAT1, DGAT1, CHPT1, DGKK, PLCH2, ARHGAP29, DGKG, PLCG1, PRKCQ, CEL, PLPP3, PLCD3,
LIPG, PNLIPRP3, CDIPT, TRPC7, ROCK1, PLCB4, PLEKHM1, GMIP, TNS2, DGKD, PRKCG, DGKE, PNLIPRP2, PRKCH, CDS2, RASGRP4, LPL, TRPC6, DEF8, CDC42BPB, PLPP1, ARHGAP45, DGKA, RASSF1, BRAF,
LIPC, DGAT2, DGAT2L6, MOGAT3, SGMS2, PRKCZ, RASGRP2, PLCB3

Set: DG(20:3n6/0:0/20:4n3)
Link: http://www.hmdb.ca/metabolites/HMDB56328
